# DNA-binding transcription repressor activity

Organism: Canis lupus familiaris
Source: Gene Ontology annotations
Aspect: molecular function
Evidence codes: IEA electronic annotation

A DNA-binding transcription factor activity that represses or decreases the transcription of specific gene sets.

Genes annotated directly: enables, IEA (9):
- HSF5 (heat shock transcription factor 5)
- ZBTB7B (zinc finger and BTB domain containing 7B)
- NR6A1 (nuclear receptor subfamily 6 group A member 1)
- E2F8 (E2F transcription factor 8)
- HIF1A (hypoxia inducible factor 1 subunit alpha)
- E2F7 (E2F transcription factor 7)
- TWIST1 (twist family bHLH transcription factor 1)
- SPI1 (Spi-1 proto-oncogene)
- RARA (retinoic acid receptor alpha)

Further genes annotated to more specific terms (221):
A0A8I3MEU5, A0A8I3MJY7, A0A8I3ML65, A0A8I3MSC0, A0A8I3MSW4, A0A8I3MSZ9, A0A8I3MT66, A0A8I3MTG6, A0A8I3MTI1, A0A8I3MUU5, A0A8I3MV54, A0A8I3MYD1, A0A8I3P8M2, A0A8I3RS26, AEBP1, ASCL1, ASCL2, ASCL4, ASCL5, ATF3, BACH1, BACH2, BATF3, BCL11A, BCL6,
BCL6B, BHLHE40, BHLHE41, CC2D1A, CC2D1B, CDX2, CREB3L1, CREM, CTCF, CUX2, DACH1, DLX4, DMBX1, E2F6, EN1, ERF, ESRRA, ETS2, ETV3, ETV6, FERD3L, FEZF2, FOXK1, FOXK2, FOXO3,
FOXP1, FOXP2, FOXP3, FOXP4, FOXR1, FOXS1, GATA3, GFI1, GLIS1, GLIS2, GSC, GTF2IRD1, GZF1, HAND1, HELT, HES5, HES6, HESX1, HEY1, HEY2, HEYL, HHEX, HIC1, HIC2, HINFP,
HIVEP1, HMX1, HOXA2, HOXB13, HOXB8, HOXD9, INSM2, IRF3, IRX3, ISX, JUN, KCNIP3, LOC100682666, LOC100684414, LOC100684878, LOC102155336, LOC102156679, LOC111089988, LOC119870876, LOC484559, LOC486787, MAFK, MLXIPL, MNT, MSC,
MSX1, MXD3, MXI1, NACC2, NEUROG3, NFATC2, NFATC3, NFATC4, NFE2L3, NFX1, NKX3-2, NKX6-2, NKX6-3, NR1D1, NR1D2, NR2C1, NR2E1, NR2F6, NR3C1, OTP, OVOL1, PATZ1, PAX4, PLAG1, PLAGL1,
PLAGL2, POU4F1, POU4F2, POU6F1, PPARA, PPARD, PPARG, PRDM1, PRDM12, PRDM16, PRDM2, PRDM5, PROX1, PROX2, PRRX1, PURA, RELA, REST, SAMD7, SCRT1, SKI, SKIL, SMAD5, SNAI1, SNAI2,
SNAI3, SOX30, SP3, SP5, TBX15, TBX2, TBX21, TCF21, TCF7L2, TCFL5, TFAP2C, TGIF1, TGIF2, TGIF2LX, VAX1, VSX2, YY1, ZBED2, ZBED6, ZBTB12, ZBTB14, ZBTB16, ZBTB18, ZBTB20, ZBTB25,
ZBTB32, ZBTB37, ZBTB4, ZBTB46, ZBTB5, ZBTB6, ZBTB7A, ZBTB8A, ZC3H4, ZC3H6, ZEB1, ZFHX3, ZFP14, ZFP90, ZFP92, ZGPAT, ZKSCAN7, ZNF140, ZNF148, ZNF175, ZNF182, ZNF217, ZNF219, ZNF239, ZNF263,
ZNF281, ZNF333, ZNF391, ZNF408, ZNF485, ZNF554, ZNF566, ZNF572, ZNF606, ZNF619, ZNF648, ZNF652, ZNF662, ZNF668, ZNF674, ZNF746, ZNF750, ZNF772, ZNF789, ZNF892, ZSCAN16

Identifier: GO:0001217
Parent terms: is a DNA-binding transcription factor activity
Child terms with annotated genes: DNA-binding transcription repressor activity, RNA polymerase II-specific (224)
